Organism: Homo sapiens
Source: DSigDB
Evidence: ChEMBL activity

Targets (1):
- CBX1 (chromobox 1): Potency 25118.9 nM

Compound: Lercanidipine
